Organism: Homo sapiens
Source: Enrichr library Rummagene signatures
Set type: gene sets mined from supplementary tables of open-access papers
Resource: https://rummagene.com/

Labelled up (609):
FKBP10 PLCG2 SLC35F3 SYT5 DTX3 AKAP7 FLVCR2 TLR5 CEACAM4 PTPRS COPZ2 PEX11G AIM2 CELF5 ZNF22 SYTL5 HGFAC PSG3 DUSP10 PSEN2 FBXW10B TRIM59 COL1A2 PCDHGA4 ABHD15
MT2A VIM ABCG4 ADAMTS13 CES4A COBL INSM2 OBSCN PDLIM1 EPDR1 PYGL RNF144A HOMER2 RIMBP3C AIFM2 CKMT1B TMEM145 PRKAR1B CCK DUSP9 IL1RAP CCDC116 CDYL2 SARM1 TTC7B
MMP17 CCDC3 RGS16 SPOCD1 NXPH3 GRM6 CDK15 HEYL GRIN2A MEIS3P2 ATP6V0D2 LRRC3 ZKSCAN3 FBXO27 TNNT1 ZFR2 NR3C1 CD14 CILP2 PCDHA10 MYADM SPARC FNDC11 GSTT2B ANKRD33
RAPSN ALDH1L1 CAVIN3 WIPF3 TMEM229B CABP7 OR10H2 CEACAM6 NXPH4 NDUFA3 SGPP1 OPRL1 JUNB SLC52A3 TGFB1I1 RGS11 POLD4 SEMA4G MMP14 GABBR1 FBXW10 VASH1 PDLIM4 MPP2 AFAP1L2
RGMA ADPRH CA12 CHRNB4 LCT DNAJA4 HLA-DRA SELENOM GALNT15 KLF6 JAKMIP3 ZBTB47 WDR18 PCDHA1 CYP1B1 N4BP3 DECR1 C2CD4D ACTRT3 ALDOC CTF1 HMOX1 SMARCD3 CSPG4 NKD1
TAGLN TOX2 SLC25A18 TRPV6 FAM20C GIPR PCDHGB1 CD19 CA9 DOK1 PCDHGB7 P2RX6 IFITM3 CREB3L1 FBXO44 ZMAT1 HSPA12A ARMCX4 LDB3 CEACAM3 FAM78A WNT9A PTPRN2 PLCD1 PRDM16
ZKSCAN4 BMERB1 CT45A7 CHST15 SORCS2 CEACAM19 SLC2A14 GPAT2 FGR DLC1 CD74 ITPRIP ROR2 FOXI3 NME4 JAZF1 CKMT1A BCL6B CLIC3 COL6A2 GUCY2D SLC16A2 CORO6 OR10H5 PSG7
HPCAL4 SH2B3 BMP5 AGT EPHX3 C1QTNF1 CCNA1 SEC14L2 MAN1A1 HOXA7 ACOT1 SSC5D GADD45B TTYH2 KIF12 TNS1 EMID1 GATM CALCR ASPG EMB BSCL2 MEIS3 TOR4A FBXL16
HES2 SALL2 SLC2A5 TRIM9 NLRP6 MEIS3P1 NFIX PCDHGB8P ESPN ZBTB7C ZFAND4 ACP7 L1CAM RILPL2 LRP12 CPLANE1 KLF12 SSPN NFAM1 RASGEF1B FILIP1L CEACAM1 SH3BP5 CD177 LOXL4
PCDHA6 PXK COL9A3 ECHDC3 GNB4 ARMH4 ADAMTSL4 ZNF880 PAOX EXD2 ARHGAP4 PSG1 PTGDS SOD3 FAM171B XKR9 GNAO1 IAH1 APLP1 TCHH SLC5A4 DIRAS1 HRK HLA-DMA F10
COL5A1 ANK1 GAREM2 SATB2 CALB2 CACNG4 MAGEH1 GPNMB GJA1 ZFP3 ABLIM2 LMCD1 PCDHA8 TFPT FAM50B COL6A1 JAKMIP1 DIP2C RAET1L SYNC VILL CT45A1 XKR6 MT1X PRKCG
PINLYP ADRA2B NUDT17 LRFN4 LYPD3 ZMYND12 UNC5A PDE6G TMEM38A CHRD OR10H1 CYRIA SNX10 TRIM6 ZNF235 IL16 CT45A5 ZNF287 PCP4L1 UQCC1 ARHGAP29 UCHL1 OLFM1 EIF4E3 ABLIM3
KCNK3 CARNS1 PSG4 KCTD12 GREB1 SEMA6B DUSP23 PODXL2 KIF5A ATOX1 CTSD CAMK1D NTN3 VWA5A LMO1 PHLDB2 CT45A10 RARRES1 PTP4A3 IRX3 HSPA2 IGSF8 LPAR2 ZNF354C JPH2
TINCR B3GALNT1 CDH16 DPYS TTYH1 FBXO6 SLC12A5 KCNQ2 IFITM2 ZNF655 AKAP12 FAAH DGKI TP53I13 HSPB7 DPP3 TNFSF12-TNFSF13 OTUD1 ACOT4 RIMBP3 ACR CACNA1H ST6GALNAC2 PARP11 PHYH
CAPG STAP2 LHX2 RAP1GAP CT45A9 ZNF454 SLC38A5 CDK5R2 ZMIZ1 FUOM PLPPR3 STOX2 PLXNA4 TRIP6 ROBO1 SIRPA GGTA1 FAM221A CYB5R2 HLA-DOA RIPOR2 TMEM130 ACOT2 NT5DC2 PYY3
AKR1E2 CAVIN1 MYLK4 REEP2 MAP1LC3A ADPRHL1 TRIM61 GMPR IGSF9B LOX ZSCAN12 EHHADH PRPF31 BLVRA EML1 CYP4V2 TNNI3 RTN4R SERPINE1 DZIP1L PARP6 KATNAL2 PTGR1 PPP1R3F LDHC
MADCAM1 TENT5B TMPRSS6 SYCP2 CHCHD5 OLFML3 UCP2 ZNF32 METRNL IFIT3 RAET1G RHBG CPNE1 GATA2 PALM CACNA1B SAMHD1 PCDHGA2 TNFRSF11A ZNF469 ANXA6 NTNG2 CD40 FBLN7 EPHA10
MESP2 ULK2 MFAP2 MDGA1 KLHDC8B NENF SLC30A4 PTK6 PSG8 PCDHGC5 OSBPL6 MAP7D2 LENG9 COL26A1 CEP68 MGP CDC42EP5 SALL4 NT5M PYY TTC28 SYNGR3 OASL NACAD LYNX1-SLURP2
TMEM121 CIB2 ACTN1 EXT1 HFE SLC4A3 CT45A8 PCDHGB2 LPCAT2 GLI3 PCDHGB4 CT45A2 SNAP25 PRAF2 NFIC KDELR3 ARHGEF25 NAAA RADIL SLC2A3 ZNF365 NIPAL2 GXYLT2 SRRM3 PTCH1
LXN LGALS1 ESR2 TMEM255B ASIC4 KLHDC9 SLC8A2 ZDHHC24 IDH2 MTUS2 EXOC3L4 DYNLRB2 GLP2R SUGCT SYNGR1 L3HYPDH PCDHA7 HCST VAX2 CD53 GNAZ PCDHGA1 FBXO2 GNE GSTM3
PLEKHO1 CT45A3 PSG6 KCNQ1 RAB42 SNRPN PSMB9 MESP1 HAGHL GSTT2 RIMBP3B ITGBL1 APOE GPR87 PCDHB15 TPSG1 EFHC2 ZNF879 HCFC1R1 LRRC34 SOX12 SLC19A3 DNPH1 ASB13 MYL9
PSG9 SLC7A8 ATF7IP2 HORMAD1 JHY KCNAB2 CIITA LRP3 AMDHD1 SERPINB6 SNURF CT45A6 TSPEAR PON3 GPX3 PCSK5 TMEM37 BST1 BOK GBP5 TLN2 CEACAM7 PCDHGB6 STING1 HTRA3
KCNH2 PKD1L1 STX1B TNFRSF19 SCN1B MMP11 GLUL SLC13A3 THEM5 UCN2 WNT3A TNFSF12 DPYSL4 TMEM17 RAET1E DDAH2 UMODL1 NME5 ROBO3 IL18R1 TCEA3 FBXW4 SP6 FZD7 SVOPL
BEGAIN CMBL GHDC PIK3CD MATK CEACAM5 THBS3 NHLRC1 ADAMTS14 SYNPO PCDHGA3 RSAD2 WBP2NL OTUD7A ADORA2A RAB6B LYNX1 PSTPIP2 DLX3 PCDHB5 SLC5A5 NPFFR1 PDGFA APH1B PCDHA9
RANBP17 PCDHGA9 NES FUZ ZNF334 SPTLC3 NPBWR1 PLTP TRAPPC6A

Set: PMC7714959-Table 2.xlsx-GSE114647 Up-Symbol
Study: PMC7714959, GSE114647
